Set: Fetal Development-L2-Heart-Vascular Endothelial Cells
Species: Homo sapiens
Database: Enrichr library Azimuth 2023
Set type: marker genes of a cell type
Resource: https://azimuth.hubmapconsortium.org/

Genes (9):
- SLC9C1 (solute carrier family 9 member C1)
- COL15A1 (collagen type XV alpha 1 chain)
- MYH7 (myosin heavy chain 7)
- EMCN (endomucin)
- MYL7 (myosin light chain 7)
- MYL2 (myosin light chain 2)
- CDH5 (cadherin 5)
- ACTC1 (actin alpha cardiac muscle 1)
- FABP4 (fatty acid binding protein 4)
